Transcription factor: ELF1 (E74 like ETS transcription factor 1)
Species: Homo sapiens
Database: ChEA3 tissue library, brain
Content: genes co-expressed with the factor in samples of this tissue

Co-expressed genes (300):
KRTAP4-5, AHNAK, ERRFI1, S100A11, LAMC1, CAPN2, TRIM25, MYOF, CLIC4, PPIB, PIEZO1, FLNB, IQGAP1, EPSTI1, ITGB1, LAMB1, ANXA1, HSPG2, MYH9, FN1, ITGAV, WDR1, PEAR1, HEG1, MSN,
TGFBR2, RHOC, ITPR3, GRN, EMP1, TBX3, LIMA1, RP4-539M6.18, TLN1, GBP1, IFI16, SERPINB6, FLNC, TAGLN2, LAPTM4A, CTNND1, P4HB, NIBAN2, SPARC, CAVIN1, KRT18, CDH1, LAMA5, ADAM9, EPAS1,
TGFB1, SDC4, CD164, CYBRD1, LRATD2, BNC1, PDIA3, CALR, MMP14, KLK15, SLCO2A1, DSP, CAP1, EFEMP2, MYO1E, RP11-713P14.1, GANAB, SPINT1, RP4-659I19.1, ANXA5, PARP14, MMP2, FSTL1, IGHV3-38, RRBP1,
CGB7, C2orf69P1, IL1R1, IGHEP2, EHD2, ITGA5, LOX, ADAMTSL4, S100A16, CAV1, CD109, TINAGL1, LASP1, TRAM1, PERP, CLDN6, SEC61A1, TRAM2, ACTN4, ANO9, SLFN5, PLOD2, S100A10, OPTC, TNFRSF12A,
LOXL2, TGM2, PLP2, YAP1, ACTN1, IFIH1, VCL, STAT1, ANXA3, NFATC2, SEMA5A, HAPLN1, TXNDC5, SERPINE1, SPATA18, GNG12, ELK3, CRIM1, CHPF2, KRT8, CALU, IFIT2, WWTR1, LGALS1, ARHGAP29,
FURIN, WNT6, MOCS1P1, SLC4A2, B2M, LGALS3, TMED10, TPM1, CAPG, PARVA, PLAU, FLNA, ITGB6, S100A6, ARSI, TPM4, EPCAM, MAN1A1, TCIRG1, NT5DC4, CASP1, COL5A1, DAG1, SEC24D, SGMS2,
ARHGAP31, OSMR, RAB31, ITGB5, PRR15, POGLUT3, PARP9, COL18A1, CTB-60B18.22, EMP3, LAMP1, TMBIM6, TIMP1, LYPD6B, IFIT3, PTK7, LAMB2, NDST1, TAP2, ADGRG6, LHFPL2, SHC1, SLC7A5, SP3, HDLBP,
ACTR3, NOTCH2, IFIT1, CYBA, DTX3L, LRP10, GATA3, CTSE, NT5E, FREM2, SAMD9L, TMED7, SERPINH1, TM9SF3, TBX18, GABRP, PERM1, LAMP2, FZD6, ITPRID2, SLC12A4, FBN1, COPZ2, RHOBTB3, MYO1C,
MXRA5, GJD3, GALNT3, COL6A2, ISY1-RAB43, PLOD1, GDF6, CTSZ, SP6, LMNTD2, PKP3, FKBP9, ZNFX1, CTNNA1, MCL1, HAND1, IL32, MAN2A1, GNS, CTSO, COL12A1, ECE1, VGLL1, NBEAL2, EPS8L2,
SELENON, ADAMTS12, ZYX, HLA-C, CREB3L2, PXN, PSMB8, TMEM214, CPD, PAQR9, TEAD1, TNS3, GRHL2, THBS1, ETS1, ESYT2, ABCD3, CCN4, HEXB, NID1, SPOCD1, EIF4G1, KIRREL1, GALNT10, IFI44,
MVP, SRPX, MST1, CTB-60B18.23, SNAI2, TIMP2, SAMD9, SLC2A3, RSAD2, BCAM, SQOR, TAP1, ITGA3, TWF1, OVOL1, ALCAM, CAVIN3, FXYD5, ERBIN, BP-2168N6.1, CDH3, CLDN7, RHOXF1P3, MAN2B1, NID2,
LCP1, SH2D4A, TMEM123, HLA-A, ERAP2, EBLN2, RHOA, CCN1, DDR2, COL13A1, TJP2, RHOXF1P1, GBP2, COL5A2, IGFBP3, DSG2, AMOT, MYO1D, ATP10D, IGFBP7, CAST, CST6, DDX60, RBMS1, PRKCSH
